# ST18 (ST18 C2H2C-type zinc finger transcription factor)

Organism: Homo sapiens
Source: ChEA3 tissue library, brain
Content: genes co-expressed with the factor in samples of this tissue

Co-expressed genes (300):
AMER2 ACBD3 ZNF334 BCL11B EBF2 TRIM2 WDFY3 RP11-404G16.2 NEUROD6 ZEB2 SLCO1A2 ERMN CTNNA3 UGT8 PAIP2B NFIA PLP1 BCL11A PLCL1 TMEM144 FMNL2 CNTNAP4 SLC6A15 DOCK10 MOBP
ABCA8 SEC14L1P1 AKT3 RPL34P17 EVI2A SNRK SECISBP2L DEFB122 MAN2A1 RAPGEF5 NFIB SHTN1 PTPRD PXK ATP8A1 EYA2 BCAS1 AC011816.1 EDIL3 IVNS1ABP ASPA PCDH9 SSX3 PDE1A MTURN
MYT1 TF TCF4 FRYL NHLH2 CLDND1 FSTL5 DOK5 CLASP2 GLDN OPALIN KLHL32 PLEKHH1 LANCL1 SPOCK3 SLAIN1 SPICE1 TTLL7 PLD1 EOMES ANKAR DST RP11-749H20.3 ARHGAP21 ENPP2
SLC24A2 CNTN2 PKP4 RPL35AP31 DOCK9 FGF1 DAAM2 KCNQ3 CTTNBP2 FOLH1 ZBTB18 SLC44A1 ZNF638 ADD2 PDE1C DIP2B NEUROD1 DNM3 PPP1R17 GPR12 HIGD1A UNC79 SELENOP JAKMIP2 DENND11
TMEM63A ZFPM2 SH3GL3 RASSF2 KLHL24 AC093838.4 CLCA4 ARAP2 NFASC ELAVL4 CPEB4 TSC1 SEPTIN4 LPAR1 MAP4K4 ARFGEF3 ARHGEF2 NOL4 MTUS1 PEX5L MBNL2 CYP2J2 LPGAT1 DNM1P47 EPHA5
SLC22A15 SHISA6 GPRIN3 NIPAL3 SLC22A23 C10orf90 IFNA11P CEP170 SORL1 CLCN4 AC013264.1 MYO6 CCSAP RTN4 RAB26 DCHS2 DOCK4 ANK3 KIDINS220 PSD3 EIF4A2 CNDP1 SH3TC2 KIF13B ADAM28
BRAF PRUNE2 PPM1A TBR1 ANLN MAP7 DPYSL2 PDE4DIP KIF1B PTPRK FOXG1 CLMN WNK1 DCC LDLRAD4 SPHKAP SORBS1 RALGAPA1 P2RX7 TRMT9B ZNF548 HECW2 THSD7A GPR37 PGAP1
ENPP4 RB1CC1 EMX1 NKAIN2 ERBIN EXOC6B GALNT14 ZBTB44 PDK4 RASGRP1 TPRXL NBEA GRIK2 SERINC1 RUFY3 AKAP6 STRN DLG2 SYT4 ADD3 SLC4A8 CORO2B NUDT3 SPAG9 AOX3P
PHLDB1 PPP1R12B DYNC1LI2 OGA ATP10B HERC1 ENDOD1 ARHGEF37 TULP4 GRIA1 RAPGEF2 RP11-640N20.9 YPEL2 RUNX1T1 LACC1 USP54 SRRM4 SEMA4D PIP4K2A RPL23AP58 MATR3 SORT1 VPS13C BACE1 PRKACB
ABCG1 MBP ZBTB20 GTF2IP4 AKAP11 CDK19 ACTG1P22 CREBRF CACNA2D1 STXBP5 REPS2 IL1RAPL1 SYT11 PUM2 OGFRL1 SLC68A2P CCDC88A HECW1 UBR3 CALN1 ARHGAP5 SEC14L5 CALB2 RABGAP1L NCAM1
KIF5C DSCAML1 DNAAF9 PPP1R16B SMG1 CLIP4 SEPTIN8 MACF1 GRIA3 AGTPBP1 ADAM22 ABCA2 KCNH8 DNAJC6 HIPK2 TMTC2 GABRG1 NALCN DEPTOR CAMK4 ASIC1 NEK7 DOCK5 CPN2 LCOR
TAOK1 MTMR10 TRAK2 PTP4A2 MTSS1 ZDHHC17 TOP2B PDE8A SLC12A2 HEY1 BMPR2 DENND5A SRPK2 COBL WDR47 PHLPP1 NRSN1 ANKIB1 IGSF22 PTPN4 NECAP1 ALPK1 BIRC6 CDH19 NEUROD4
